Organism: Macaca mulatta
Source: Gene Ontology annotations
Aspect: molecular function
Evidence codes: IBA biological aspect of ancestor; IEA electronic annotation

Genes annotated directly (1):
- SLC24A2 (solute carrier family 24 member 2): enables, IEA; IBA

Genes annotated directly: enables, IBA; IEA (4):
SLC24A5, SLC24A3, SLC24A1, SLC24A4

GO term: calcium, potassium:sodium antiporter activity
Enables the transfer of a solute or solutes from one side of a membrane to the other according to the reaction: Ca2+(in) + K+(in) + Na+(out) = Ca2+(out) + K+(out) + Na+(in).
Identifier: GO:0008273
Parent terms: is a calcium:sodium antiporter activity; is a solute:potassium antiporter activity
